QF 301
Homo sapiens, Probes & Drugs

Targets (5):
- DRD1 (dopamine receptor D1): biochemical pActivity 5.83
- DRD2 (dopamine receptor D2): biochemical pActivity 7.64
- HTR2A (5-hydroxytryptamine receptor 2A): biochemical pActivity 7.39
- HTR2B (5-hydroxytryptamine receptor 2B): biochemical pActivity 7.13
- HTR2C (5-hydroxytryptamine receptor 2C): biochemical pActivity 6.63
